Organism: Homo sapiens
Source: ChIP-Atlas target genes
Method: ChIP-seq peaks within 1 kb of the transcription start site, averaged over public experiments; at most 1,000 genes are listed

Genes ranked by mean peak score (81):
- NPAS4 (neuronal PAS domain protein 4)
- XKR7 (XK related 7)
- MTRNR2L2 (MT-RNR2 like 2 (pseudogene))
- MTRNR2L8 (MT-RNR2 like 8 (pseudogene))
- IQSEC3 (IQ motif and Sec7 domain ArfGEF 3)
- CELSR3 (cadherin EGF LAG seven-pass G-type receptor 3)
- HTR5A (5-hydroxytryptamine receptor 5A)
- MRPL53 (mitochondrial ribosomal protein L53)
- GLRA1 (glycine receptor alpha 1)
- DHRS2 (dehydrogenase/reductase 2)
- EPHA10 (EPH receptor A10)
- WDR74 (WD repeat domain 74)
- CPLX2 (complexin 2)
- RAB37 (RAB37, member RAS oncogene family)
- H1-2 (H1.2 linker histone, cluster member)
- L1CAM (L1 cell adhesion molecule)
- H2BC8 (H2B clustered histone 8)
- H2AC8 (H2A clustered histone 8)
- H2BC4 (H2B clustered histone 4)
- H2AC6 (H2A clustered histone 6)
- H4C12 (H4 clustered histone 12)
- H4C11 (H4 clustered histone 11)
- FLOT1 (flotillin 1)
- CHGB (chromogranin B)
- H2BC18 (H2B clustered histone 18)
- H3C3 (H3 clustered histone 3)
- STX16 (syntaxin 16)
- POLDIP3 (DNA polymerase delta interacting protein 3)
- H2BC5 (H2B clustered histone 5)
- TEDC1 (tubulin epsilon and delta complex 1)
- H4C15 (H4 clustered histone 15)
- H4C14 (H4 clustered histone 14)
- H3C2 (H3 clustered histone 2)
- UGT2B10 (UDP glucuronosyltransferase family 2 member B10)
- SNAP25 (synaptosome associated protein 25)
- TTI2 (TELO2 interacting protein 2)
- MAPK8IP2 (mitogen-activated protein kinase 8 interacting protein 2)
- H1-4 (H1.4 linker histone, cluster member)
- SLC25A21 (solute carrier family 25 member 21)
- H4C3 (H4 clustered histone 3)
- ZNF165 (zinc finger protein 165)
- PCGF1 (polycomb group ring finger 1)
- HS3ST2 (heparan sulfate-glucosamine 3-sulfotransferase 2)
- EXOSC6 (exosome component 6)
- PRMT5 (protein arginine methyltransferase 5)
- TWNK (twinkle mtDNA helicase)
- MRPL43 (mitochondrial ribosomal protein L43)
- IPO4 (importin 4)
- H4C2 (H4 clustered histone 2)
- H4C5 (H4 clustered histone 5)
- C12orf57 (chromosome 12 open reading frame 57)
- H2BC21 (H2B clustered histone 21)
- H2AC20 (H2A clustered histone 20)
- FAM177A1 (family with sequence similarity 177 member A1)
- SST (somatostatin)
- NME1-NME2 (NME1-NME2 readthrough)
- NME1 (NME/NM23 nucleoside diphosphate kinase 1)
- WDR36 (WD repeat domain 36)
- SAR1B (secretion associated Ras related GTPase 1B)
- ADARB1 (adenosine deaminase RNA specific B1)
- GRM1 (glutamate metabotropic receptor 1)
- BARHL1 (BarH like homeobox 1)
- RMND5A (required for meiotic nuclear division 5 homolog A)
- COMMD2 (COMM domain containing 2)
- LRRC59 (leucine rich repeat containing 59)
- C19orf53 (chromosome 19 open reading frame 53)
- IGFBP1 (insulin like growth factor binding protein 1)
- ZC3H10 (zinc finger CCCH-type containing 10)
- H2AC19 (H2A clustered histone 19)
- H2AC18 (H2A clustered histone 18)
- ATXN2L (ataxin 2 like)
- IRF9 (interferon regulatory factor 9)
- RPS7 (ribosomal protein S7)
- TMEM186 (transmembrane protein 186)
- PMM2 (phosphomannomutase 2)
- TRIP4 (thyroid hormone receptor interactor 4)
- NDUFAF1 (NADH:ubiquinone oxidoreductase complex assembly factor 1)
- PEX39 (peroxisomal biogenesis factor 39)
- TOB2 (transducer of ERBB2, 2)
- NHLRC1 (NHL repeat containing E3 ubiquitin protein ligase 1)
- IL6 (interleukin 6)

Factor: NCOA5 (nuclear receptor coactivator 5)
